EP400
Homo sapiens, miEAA, TransmiR Transcription factors precursor

microRNAs (81):
- hsa-mir-101-1
- hsa-mir-10392
- hsa-mir-10396a
- hsa-mir-10397
- hsa-mir-10525
- hsa-mir-106b
- hsa-mir-11401
- hsa-mir-12119
- hsa-mir-1244-1
- hsa-mir-1256
- hsa-mir-1306
- hsa-mir-17
- hsa-mir-18a
- hsa-mir-1908
- hsa-mir-1914
- hsa-mir-19a
- hsa-mir-19b-1
- hsa-mir-20a
- hsa-mir-21
- hsa-mir-25
- hsa-mir-3064
- hsa-mir-30c-1
- hsa-mir-30e
- hsa-mir-3115
- hsa-mir-3128
- hsa-mir-3175
- hsa-mir-3180-1
- hsa-mir-3180-2
- hsa-mir-3180-3
- hsa-mir-3180-4
- hsa-mir-3198-1
- hsa-mir-3605
- hsa-mir-3618
- hsa-mir-3648-2
- hsa-mir-3651
- hsa-mir-3671
- hsa-mir-3677
- hsa-mir-3680-1
- hsa-mir-4444-1
- hsa-mir-4448
- hsa-mir-4467
- hsa-mir-4498
- hsa-mir-4519
- hsa-mir-4712
- hsa-mir-4738
- hsa-mir-4751
- hsa-mir-4784
- hsa-mir-4794
- hsa-mir-5047
- hsa-mir-5090
- hsa-mir-548al
- hsa-mir-548t
- hsa-mir-5585
- hsa-mir-5684
- hsa-mir-6070
- hsa-mir-616
- hsa-mir-632
- hsa-mir-636
- hsa-mir-643
- hsa-mir-647
- hsa-mir-6511a-1
- hsa-mir-6516
- hsa-mir-6758
- hsa-mir-6770-1
- hsa-mir-6770-3
- hsa-mir-6782
- hsa-mir-6797
- hsa-mir-6816
- hsa-mir-6825
- hsa-mir-6832
- hsa-mir-6844
- hsa-mir-6882
- hsa-mir-7-1
- hsa-mir-7111
- hsa-mir-762
- hsa-mir-7705
- hsa-mir-7976
- hsa-mir-877
- hsa-mir-92a-1
- hsa-mir-93
- hsa-mir-940
